# E2F5 (E2F transcription factor 5)

Organism: Homo sapiens
Source: ChEA3 tissue library, urinary
Content: genes co-expressed with the factor in samples of this tissue

Co-expressed genes (300):
STRBP, CTPS2, MSANTD3-TMEFF1, SINHCAF, MTF2, CTDSPL2, MBTD1, RBBP4, RNF2, BEND3, DIS3L, MTA3, SEPTIN3, VASH2, ZNF286A, ZNF738, ERCC8, PSIP1, DHX57, LRRC9, SALL2, ZNF134, NLN, KLHL23, TEX10,
CRISPLD1, PRDM14, DPH5, PCYT1B, TRIM24, DPPA4, RCN2, KNOP1, SRSF12, INPP5F, ACVR2B, NSMCE4A, ZNF589, KLHL7, RP11-382A20.3, PPP4R2, NAE1, RAB39B, CECR2, LRRN1, ORC3, MSH6, NUP160, CNTNAP2, FZD3,
HNRNPA1, NASP, NKAIN1, HDAC2, RND2, RCOR2, IGSF1, CENPVL1, RP11-141O19.1, AMD1, ZNF627, AKIRIN1, PRTG, ZNF695, SIRT1, TERF1, CNOT10, INTS8, EPB41, ARID3B, PSMC6, WRN, SELENOV, DGKK, ZNF649,
MIER3, TRIM71, ADD2, ADCYAP1R1, CCNJ, KIF5C, SRSF3, ZIK1, CCNB1IP1, NAP1L1, MSH2, NAA16, TDP1, PURG, TMEM151B, ZDHHC22, MTREX, ZNF195, ZFP42, WNK3, NDUFAF7, NR6A1, PPP1CC, EIF4E, ZC4H2,
RAB3C, ZNF14, ZFP1, IGDCC3, EWSR1, NAA15, TUNAR, TMEM132B, ZNF555, ZNF3, CHD7, SLC16A1, CRIPTOP7, AP1S2, CENPV, GABRB3, PPAT, WDR12, ZFP37, ZNF260, DEPDC1B, ZNF202, LCORL, CHEK1, PMS1,
AKAP14, USP49, ZNF551, LRRC49, G2E3, ZNF569, HOMER2, KDM2B, ORC2, GET1P1, CAMKV, SPSB4, NLGN3, OTX2, PTCD3, DHX15, PUS7, TGIF2, POLR3G, SALL4, EDRF1, SP4, RP11-350D17.3, USP28, ZNF232,
ZBTB39, PLCH1, CHEK2, COPG2, SET, ZNF286B, HSF2, NARS2, ACTR3B, TUBB2B, PTPN5, TTC5, LARP7, SMARCA5, GYG2, TSGA10IP, NAP1L3, CEBPZ, CALN1, LIN28A, FGFBP3, CCDC138, DNA2, ETV1, TBC1D31,
LIG3, CHRNA9, LRP4, SLC39A10, DDX10, VRK1, IGF2BP3, ADSL, DNMT3B, CNMD, RBM26, ABI2, AZIN1, GDPD1, NVL, AASS, POLE2, NUP54, L1TD1, RPGRIP1L, DOCK7, RP11-640N20.6, TRA2B, STK26, HNRNPLL,
UNC5D, PLEKHA8, CA14, CBX5, HMGB1, GTF3C2, POLR3D, ZKSCAN2, ZNF607, GMPS, GPM6B, KDM1A, NUDT11, SKIDA1, MYOZ3, CCKBR, TESMIN, C1orf94, MAP2K6, SCFD1, SEMA6A, KIF5A, SMARCC1, DCAF13, PTPRZ1,
MAK16, USP44, ZNF280C, HSDL1, ALG8, SEPHS1, NUDT10, GABRA5, ASTN1, SPAST, ZMYM4, B3GALT1, MATR3, PAPOLG, ZSCAN10, RRP7BP, TIAM2, SOX2, CCDC117, CCDC77, HAPLN4, NLGN4X, DDX25, PKIB, MOB4,
ICE2, GRIP1, BMPR1A, ZNF398, CCNG1, FAM169A, CACHD1, PROKR1, ZBTB35, LARS1, ZGRF1, PAK1, SUV39H2, HDIP1, WDHD1, SMARCAD1, CRABP1, GLMN, ANOS1, HNRNPC, ZNF678, XPO1, CYP2A13, GPR63, PEX1,
GLT1D1, THOC2, SCG3, CDC40, CRYGEP, GTF3C3, LRAT, ZNF92, FLVCR1, NELL2, ZNF616, SETDB1, NUP88, EXOSC8, THOC1, SIAH1, ZNF567, ZNF281, MEGF10, TRIM36, PAXIP1, VRTN, RPL39L, ELP2, CSTF3
